Organism: Candida albicans SC5314
Source: Gene Ontology annotations
Aspect: biological process
Evidence codes: IBA biological aspect of ancestor

Genes annotated directly (1):
- ISN1 (IMP 5'-nucleotidase): involved in, IBA

GO term: nicotinamide riboside biosynthetic process
The chemical reactions and pathways resulting in the formation of nicotinamide riboside, the product of the formation of a glycosidic bond between ribose and nicotinamide.
Identifier: GO:0071590
Synonyms: N-ribosylnicotinamide biosynthetic process; nicotinamide riboside anabolism; nicotinamide riboside biosynthesis; nicotinamide riboside formation; nicotinamide riboside synthesis
Parent terms: is a nicotinamide riboside metabolic process; is a pyridine nucleoside biosynthetic process
